positive regulation of cation transmembrane transport
Gallus gallus, Gene Ontology annotations

Any process that activates or increases the frequency, rate or extent of cation transmembrane transport.

Identifier: GO:1904064
Synonyms: up regulation of cation transmembrane transport; up-regulation of cation transmembrane transport; upregulation of cation transmembrane transport
Parent terms: is a positive regulation of monoatomic ion transmembrane transport; is a regulation of monoatomic cation transmembrane transport
Regulates: positively regulates monoatomic cation transmembrane transport
Child terms with annotated genes: positive regulation of iron ion transmembrane transport (1); positive regulation of potassium ion transmembrane transport (12); positive regulation of sodium ion transmembrane transport (5); positive regulation of calcium ion transmembrane transport (12)
Aspect: biological process
Evidence codes: IEA electronic annotation

Genes annotated directly (1):
- AKAP6 (A-kinase anchoring protein 6): involved in, IEA

Further genes annotated to more specific terms (27):
CHP1, LOC107050773, HEPH, GPER1, P2RX4, FXYD6, F2RL3, FHL1, ATP1B3, WNK2, TESC, P2RX7, CAPN3, THY1, WNK1, KCNIP2, KCNE5, PLCG1, CAV1, KCNE1, TRPC3, ATP1B1, WNK4, KCNQ1, KCNH2,
CEMIP, GSTO2
